Organism: Bos taurus
Source: Gene Ontology annotations
Aspect: biological process
Evidence codes: IEA electronic annotation

Genes annotated directly (1):
- SLC35B3 (solute carrier family 35 member B3): involved in, IEA

GO term: 5'-adenylyl sulfate transmembrane transport
The process in which 5'-adenylyl sulfate is transported across a membrane.
Identifier: GO:1902558
Synonyms: adenosine 5'-phosphosulfate transmembrane transport
Parent terms: is a purine ribonucleotide transport; is a adenine nucleotide transport; is a sulfur compound transport; is a purine-containing compound transmembrane transport; is a nucleotide transmembrane transport
